PSAT deficiency
Xenopus tropicalis, Alliance of Genome Resources disease annotations

A serine deficiency that has material basis in deficiency of phosphoserine aminotransferase and is characterized by low concentartions of serine and flycine in plasma and cerebrospinal fluid.

Identifier: DOID:0050723
Synonyms: phosphoserine aminotransferase deficiency; PSATD
Parent terms: is a serine deficiency; is a microcephaly; is a visual epilepsy; is a Psychomotor Disorders
Evidence codes: IEA electronic annotation

Associated genes (1):
- psat1 (phosphoserine aminotransferase 1): implicated via orthology, IEA based on PSAT1 (Hsa), SER1 (Sce)
